exophthalmos
Mus musculus (genes given as human orthologs), Harmonizome dataset MPO Gene-Phenotype Associations

An eye disease that is characterized by a bulging of the eye anteriorly out of the orbit. (Human Disease Ontology, DOID_9370)

Link: http://www.informatics.jax.org/searches/Phat.cgi?id=MP:0002750
Set type: phenotype
Association: gene-phenotype associations from phenotyping studies of knockout mice
Measurement: association by various assays depending on phenotype

Genes (13):
- ABCA5 (ATP binding cassette subfamily A member 5)
- DDR2 (discoidin domain receptor tyrosine kinase 2)
- FGF9 (fibroblast growth factor 9)
- FGFR2 (fibroblast growth factor receptor 2)
- FOXF2 (forkhead box F2)
- ITGB1BP1 (integrin subunit beta 1 binding protein 1)
- LHFPL2 (LHFPL tetraspan subfamily member 2)
- LMNA (lamin A/C)
- MMP14 (matrix metallopeptidase 14)
- MTHFR (methylenetetrahydrofolate reductase)
- PDCD1 (programmed cell death 1)
- SH3PXD2B (SH3 and PX domains 2B)
- TOM1L2 (target of myb1 like 2 membrane trafficking protein)
